Organism: Homo sapiens
Source: Harmonizome dataset DISEASES Text-mining Gene-Disease Association Evidence Scores
Set type: disease
Association: gene-disease associations from automated text-mining of biomedical literature
Measurement: association by text-mining

Genes (42):
- ERCC2 (ERCC excision repair 2, TFIIH core complex helicase subunit)
- GTF2H5 (general transcription factor IIH subunit 5)
- GTF2H4 (general transcription factor IIH subunit 4)
- XPA (XPA, DNA damage recognition and repair factor)
- ERCC5 (ERCC excision repair 5, endonuclease)
- ERCC3 (ERCC excision repair 3, TFIIH core complex helicase subunit)
- XPC (XPC complex subunit, DNA damage recognition and repair factor)
- BRIP1 (BRCA1 interacting DNA helicase 1)
- CDK7 (cyclin dependent kinase 7)
- GTF2E1 (general transcription factor IIE subunit 1)
- MPLKIP (M-phase specific PLK1 interacting protein)
- ERCC6 (ERCC excision repair 6, chromatin remodeling factor)
- ERCC4 (ERCC excision repair 4, endonuclease catalytic subunit)
- POLR2I (RNA polymerase II subunit I)
- RAD23B (RAD23 nucleotide excision repair protein B)
- CCNH (cyclin H)
- DDX11L8 (DEAD/H-box helicase 11 like 8 (pseudogene))
- DDX11 (DEAD/H-box helicase 11)
- DDB1 (damage specific DNA binding protein 1)
- RECQL4 (RecQ like helicase 4)
- MNAT1 (MNAT1 component of CDK activating kinase)
- FRRS1L (ferric chelate reductase 1 like)
- WRN (WRN RecQ like helicase)
- ERCC1 (ERCC excision repair 1, endonuclease non-catalytic subunit)
- DDB2 (damage specific DNA binding protein 2)
- LIG1 (DNA ligase 1)
- GCAT (glycine C-acetyltransferase)
- KLF9 (KLF transcription factor 9)
- CLEC2A (C-type lectin domain family 2 member A)
- FEN1 (flap structure-specific endonuclease 1)
- CSH2 (chorionic somatomammotropin hormone 2)
- CDC7 (cell division cycle 7)
- TWNK (twinkle mtDNA helicase)
- RFC1 (replication factor C subunit 1)
- ATF2 (activating transcription factor 2)
- POLH (DNA polymerase eta)
- TP53 (tumor protein p53)
- IMMT (inner membrane mitochondrial protein)
- DNAH8 (dynein axonemal heavy chain 8)
- LIG4 (DNA ligase 4)
- JUND (JunD proto-oncogene, AP-1 transcription factor subunit)
- TBP (TATA-box binding protein)

Set: photosensitive trichothiodystrophy
OMIM mapping confirmed by DO. [SN]. (Human Disease Ontology, DOID_2960)
